Organism: Mus musculus
Source: Gene Ontology annotations
Aspect: biological process
Evidence codes: IEA electronic annotation; IMP mutant phenotype; ISO sequence orthology; ISS sequence or structural similarity

Genes annotated directly (3):
- Epg5 (ectopic P-granules 5 autophagy tethering factor): acts upstream of or within, IMP PMID:34520306
- Ifnlr1 (interferon lambda receptor 1): involved in, ISS
- Shfl (shiftless antiviral inhibitor of ribosomal frameshifting): involved in, ISS; IEA; ISO

Further genes annotated to more specific terms (3):
Ifng, Ifngr1, Ifngr2

GO term: response to type III interferon
Any process that results in a change in state or activity of a cell or an organism (in terms of movement, secretion, enzyme production, gene expression, etc.) as a result of a type III interferon stimulus. Interferon lambda is the only member of the type III interferon found so far.
Identifier: GO:0034342
Synonyms: response to type III IFN
Parent terms: is a response to cytokine; part of innate immune response
Child terms with annotated genes: cellular response to type III interferon (3)
